Organism: Homo sapiens
Source: ChEA3 tissue library, innate immunity
Content: genes co-expressed with the factor in samples of this tissue

Co-expressed genes (300):
SAXO6, RP11-835E18.4, SHLD2P3, OLFML1, CTC1, CLUHP3, RAD17P2, ABCA11P, FNDC9, RP11-117N2.2, RP3-465N24.5, PTTG1P1, OR7A19P, HNRNPCP7, RP11-100G15.12, RP11-343C2.7, RP11-91P24.3, FCF1P1, RP11-144C15.1, RP11-325L12.5, RP11-277I20.2, CYP4A22, RP4-631H13.6, AC130709.1, RP11-288C17.1,
BNIP3P8, PRSS29P, AC016549.1, KATNBL1P3, RP4-809F18.1, RP11-373N22.4, AC011431.1, RP11-257K9.8, RP11-301G19.2, SSX2, HMGN1P35, ALB, ANKRD23, AK4P2, DDX18P1, SMYD4, AC013399.3, ACP7, CHST4, ZBED6, ZNF560, NOXRED1, LCA5L, RP11-277I20.3, KRIT1,
RP11-74C1.2, LYPD8, BMP3, PHB1P3, EEF1DP4, NPM1P11, EXOC8, DNAI7, SRSF9P1, OR7E59P, AFP, RP4-682C21.2, CTD-2299E8.1, MYLK4, ATF7, RPL12P44, ZNF239, AC233755.1, ARMC10P1, RAB40A, THAP6, STMN1P1, BRD3, APOC4, MLIP,
PRLHR, GCFC2, ETF1P2, SCB-64M4.1, SEMA4F, MIOX, CALM2P2, SAMD15, SERBP1P3, CIBAR2, RIC1, RPS15AP1, PCDHGA3, PLEKHB1, PHB1P9, RP11-823P9.3, RP11-760D2.13, OPN1SW, RP11-451F14.1, POLR2M, DMKN, SLC22A11, RP1-308E4.1, TACR2, TEX13C,
ABCA10, XXBAC-BPG181B23.6, RP11-383G6.4, CCDC196, FAM78B, PON1, POLK, AC079199.2, OSGEPL1, RP11-295H24.3, CHCHD3P3, RP11-29O13.1, CSRP3, RP11-128B16.5, RP11-462B18.1, CEP57L1, SSX2B, EXOC6, ALOX12, MYL12BP1, ALOX12P1, ACAP1, GALNT4, BICRAL, RPAP3,
FAM30C, AGL, TSGA13, ADGRG5, KLF17, RFX5, ZNF280C, IKZF3, MARCHF8, ZNF660, CSTL1, RP11-777J24.1, UPK1B, WTAPP1, CARINH, TBCC, RABIF, SHOC2, RSBN1L, SPTLC1, NUP133, FCRL1, VPS13B, RTN4IP1, CYP3A43,
RP11-526D8.11, UBE4A, FUT5, GPR26, MDM4, SNAP23, GSTM2, LRP2BP, SSH2, GOLGA6L1, ZNF230, ADAMTS5, AP005901.1, RPS4XP2, ZNF180, RP11-208P4.1, MAB21L4, SKIC3, SIMC1, RP1-228H13.1, ABCC4, FAM9B, ZNF510, RESF1, SESN1,
PCDHGB8P, RAPGEF6, NOX4, NVL, LTN1, NIFKP4, ZNF141, FAM180A, OR8S1, AP5M1, SLC22A10, NSFP1, SPATA1, RPSAP74, ACADL, AC068044.1, SEC22A, UVRAG, SMG1, PCDHAC2, RP11-9J18.1, ACTR6, KLHDC1, ZNF624, POLR1HASP,
FMO9P, MIDEAS, STX7, SLF2, CD27, TCAIM, IRAG2, MARCHF7, ZBTB3, RP11-486A14.1, VWA5B1, RNF169, ANKUB1, APOB, GDF5-AS1, RP11-453N18.1, LMBR1, CTD-3105H18.18, FUT8, APLF, MTND1P10, RBM48, GCNT2, IMMP1L, ZNF92,
SUN3, INKA1, EPC1, YTHDC2, SETDB1, ODAD1, ACTG1P20, ZBP1, SLC25A35, STX17, DIS3, USP32, KDM6A, STAG3L1, TRIM69, PRDM10, SLC22A5, LATS1, DEPDC5, ZNF429, ZNF672, AC005086.3, ARHGEF38, ENDOD1, CTD-2301A4.3,
KIAA0825, ZNF248, COPA, VEZF1, HSP90AB7P, CYP27C1, ASB16, ATAD2B, TMEM161B, BMS1P1, PNRC2, GDAP2, LURAP1, ANKRD42, JMJD1C, ZFP42, RPL30P11, TMPPE, MORC3, TMF1, EVI5, MTCO3P21, TBX1, MSH3, GTF2H3,
CMTR2, PRIM1, TBK1, KLF8, BIRC6, ATM, IL5RA, UBR2, SP3, LINC00674, SPOPL, TSPYL3, DNAJB14, PRDM5, RP11-134E15.2, UFL1, ZNF135, SLC25A20, HELZ, GYPA, CENPC, ANKAR, LECT2, CCDC62, AQR

Transcription factor: ZNF699 (zinc finger protein 699)
